negative regulation of multicellular organismal process
Homo sapiens, Gene Ontology annotations

Any process that stops, prevents, or reduces the frequency, rate or extent of an organismal process, the processes pertinent to the function of an organism above the cellular level; includes the integrated processes of tissues and organs.

Identifier: GO:0051241
Synonyms: down regulation of multicellular organismal process; down-regulation of multicellular organismal process; downregulation of multicellular organismal process
Parent terms: is a negative regulation of biological process; is a regulation of multicellular organismal process
Regulates: negatively regulates multicellular organismal process
Child terms with annotated genes: negative regulation of cytokine production (370); negative regulation of glomerular filtration (4); negative regulation of Wnt signaling pathway involved in heart development (1); negative regulation of epithelial cell migration (18); negative regulation of epithelial to mesenchymal transition (56); negative regulation of very-low-density lipoprotein particle remodeling (6); negative regulation of lipoprotein particle clearance (23); negative regulation of muscle hypertrophy (42); negative regulation of muscle adaptation (14); negative regulation of ossification (40); negative regulation of nervous system process (16); negative regulation of gonadotropin secretion (7); negative regulation of neurotrophin production (1); negative regulation of mammary gland epithelial cell proliferation (3); negative regulation of tissue remodeling (21); negative regulation of plasma lipoprotein oxidation (2); negative regulation of renal sodium excretion (1); negative regulation of multicellular organism growth (4); negative regulation of hair cycle (1); negative regulation of keratinocyte differentiation (8); negative regulation of vasoconstriction (12); negative regulation of muscle contraction (20); negative regulation of embryonic development (2); negative regulation of photoreceptor cell differentiation (3); negative regulation of organ growth (29); negative regulation of behavior (17); negative regulation of muscle organ development (9); negative regulation of coagulation (46); negative regulation of cell activation (194); negative regulation of corticotropin secretion (1); negative regulation of hair follicle development (2); negative regulation of nervous system development (105); negative regulation of respiratory burst involved in inflammatory response (4); negative regulation of digestive system process (14); negative regulation of epithelial cell proliferation involved in prostate gland development (1); negative regulation of cartilage development (21); negative regulation of branching involved in lung morphogenesis (1); negative regulation of adiponectin secretion (4); negative regulation of mucus secretion (1); negative regulation of mesenchymal cell proliferation involved in ureter development (1); negative regulation of kidney development (4); negative regulation of branching involved in ureteric bud morphogenesis (2); negative regulation of cold-induced thermogenesis (48); negative regulation of transport across blood-brain barrier (1); negative regulation of amyloid-beta clearance (11); negative regulation of relaxation of muscle (8); negative regulation of trophoblast cell migration (8); negative regulation of lung ciliated cell differentiation (1); negative regulation of vasculature development (158); negative regulation of stem cell population maintenance (22); negative regulation of sperm capacitation (1); negative regulation of lens fiber cell differentiation (6); negative regulation of bone development (2); negative regulation of fear response (1); negative regulation of renal phosphate excretion (1); negative regulation of blood circulation (24); negative regulation of hemopoiesis (114); negative regulation of collecting lymphatic vessel constriction (1); negative regulation of adipose tissue development (12); negative regulation of thyroid gland epithelial cell proliferation (1)
Aspect: biological process
Further genes annotated only to more specific terms: 1115
Evidence codes: IEA electronic annotation

Genes annotated directly: involved in, IEA (18):
AGER, ARG2, BMP4, CARTPT, CIDEA, IFNB1, INHA, ITCH, KAT8, KNG1, LDLR, OVOL2, OVOL3, PDCD1, PPARG, PTEN, SVEP1, ZFPM1
